rhythmic synaptic transmission
Rattus norvegicus, Gene Ontology annotations

Any process involved in the generation of rhythmic, synchronous synaptic inputs in a neural circuit.

Identifier: GO:0060024
Parent terms: is a modulation of chemical synaptic transmission
Child terms with annotated genes: rhythmic excitation (3)
Aspect: biological process
Evidence codes: IMP mutant phenotype; ISO sequence orthology

Genes annotated directly (4):
- Nlgn3 (neuroligin 3): involved in, IMP PMID:19406211
- Pten (phosphatase and tensin homolog): involved in, ISO
- Cacna1a (calcium voltage-gated channel subunit alpha1 A): acts upstream of or within, ISO
- Cacna2d2 (calcium voltage-gated channel auxiliary subunit alpha2delta 2): acts upstream of or within, ISO

Further genes annotated to more specific terms (3):
Chat Scn9a Edn1
